# microtubule associated complex

Organism: Canis lupus familiaris
Source: Gene Ontology annotations
Aspect: cellular component
Evidence codes: IBA biological aspect of ancestor; IEA electronic annotation; ISS sequence or structural similarity

Any multimeric complex connected to a microtubule.

Genes annotated directly (1):
- RP1 (RP1 axonemal microtubule associated): part of, IEA; ISS

Genes annotated directly: part of, IEA (18):
KIF21B, HDAC6, KIF27, DYNLL2, KIF22, GABARAP, FNTB, MAP1A, SHTN1, KIF21A, DYNLL1, NDEL1, PAFAH1B1, MEFV, KIF12, KIF7, SPTBN5, TRIM54

Genes annotated directly: part of, IBA; IEA (4):
- DCTN1 (dynactin subunit 1)
- KIF4A (kinesin family member 4A)
- MAP1B (microtubule associated protein 1B)
- MAP1S (microtubule associated protein 1S)

Further genes annotated to more specific terms (99):
- A0A8I3MC67
- A0A8I3MWS8
- A0A8I3MY17
- A0A8I3NQY1
- A0A8I3NTK6
- A0A8I3P0L5
- A0A8I3P4P5
- A0A8I3PK56
- A0A8I3PTW6
- A0A8I3S0P8
- ACTR10 (actin related protein 10)
- ACTR1A (actin related protein 1A)
- ACTR1B (actin related protein 1B)
- AFMID (arylformamidase)
- AURKA (aurora kinase A)
- AURKB (aurora kinase B)
- AURKC (aurora kinase C)
- BIRC5 (baculoviral IAP repeat containing 5)
- CDCA8 (cell division cycle associated 8)
- DCTN3 (dynactin subunit 3)
- DCTN4 (dynactin subunit 4)
- DCTN5 (dynactin subunit 5)
- DCTN6 (dynactin subunit 6)
- DNAAF19 (dynein axonemal assembly factor 19)
- DNAH1 (dynein axonemal heavy chain 1)
- DNAH11 (dynein axonemal heavy chain 11)
- DNAH12 (dynein axonemal heavy chain 12)
- DNAH14 (dynein axonemal heavy chain 14)
- DNAH17 (dynein axonemal heavy chain 17)
- DNAH2 (dynein axonemal heavy chain 2)
- DNAH3 (dynein axonemal heavy chain 3)
- DNAH5 (dynein axonemal heavy chain 5)
- DNAH6 (dynein axonemal heavy chain 6)
- DNAH7 (dynein axonemal heavy chain 7)
- DNAH8 (dynein axonemal heavy chain 8)
- DNAH9 (dynein axonemal heavy chain 9)
- DNAI1 (dynein axonemal intermediate chain 1)
- DNAI2 (dynein axonemal intermediate chain 2)
- DNAI3 (dynein axonemal intermediate chain 3)
- DNAI4 (dynein axonemal intermediate chain 4)
- DNAL4 (dynein axonemal light chain 4)
- DRC1 (dynein regulatory complex subunit 1)
- DRC2 (dynein regulatory complex subunit 2)
- DYNC1H1 (dynein cytoplasmic 1 heavy chain 1)
- DYNC1I1 (dynein cytoplasmic 1 intermediate chain 1)
- DYNC1I2 (dynein cytoplasmic 1 intermediate chain 2)
- DYNC1LI1 (dynein cytoplasmic 1 light intermediate chain 1)
- DYNC1LI2 (dynein cytoplasmic 1 light intermediate chain 2)
- DYNC2I1 (dynein 2 intermediate chain 1)
- DYNC2I2 (dynein 2 intermediate chain 2)
- DYNC2LI1 (dynein cytoplasmic 2 light intermediate chain 1)
- DYNLRB2 (dynein light chain roadblock-type 2)
- DYNLT1 (dynein light chain Tctex-type 1)
- DYNLT2B (dynein light chain Tctex-type 2B)
- DYNLT3 (dynein light chain Tctex-type 3)
- DYNLT4 (dynein light chain Tctex-type 4)
- DYNLT5 (dynein light chain Tctex-type family member 5)
- HAUS1 (HAUS augmin like complex subunit 1)
- HAUS2 (HAUS augmin like complex subunit 2)
- HAUS5 (HAUS augmin like complex subunit 5)
- HAUS6 (HAUS augmin like complex subunit 6)
- HAUS7 (HAUS augmin like complex subunit 7)
- INCENP (inner centromere protein)
- KATNA1 (katanin catalytic subunit A1)
- KATNAL1 (katanin catalytic subunit A1 like 1)
- KATNB1 (katanin regulatory subunit B1)
- KATNBL1 (katanin regulatory subunit B1 like 1)
- KIF13B (kinesin family member 13B)
- KIF14 (kinesin family member 14)
- KIF16B (kinesin family member 16B)
- KIF17 (kinesin family member 17)
- KIF18A (kinesin family member 18A)
- KIF18B (kinesin family member 18B)
- KIF19 (kinesin family member 19)
- KIF20A (kinesin family member 20A)
- KIF20B (kinesin family member 20B)
- KIF23 (kinesin family member 23)
- KIF2B (kinesin family member 2B)
- KIF2C (kinesin family member 2C)
- KIF3A (kinesin family member 3A)
- KIF3B (kinesin family member 3B)
- KIF3C (kinesin family member 3C)
- KIF5B (kinesin family member 5B)
- KIF6 (kinesin family member 6)
- KIF9 (kinesin family member 9)
- KIFAP3 (kinesin associated protein 3)
- KIFC3 (kinesin family member C3)
- KLC1 (kinesin light chain 1)
- KLC3 (kinesin light chain 3)
- KLC4 (kinesin light chain 4)
- LOC100684434 (aurora kinase A-like)
- LOC102153289 (kinesin-like protein KIF28P)
- LOC119867156 (aurora kinase B-like)
- LOC119877429 (dynactin subunit 2-like)
- LOC119877744 (dynein light chain roadblock-type 1)
- NDE1 (nudE neurodevelopment protein 1)
- NUDCD3 (NudC domain containing 3)
- SNX4 (sorting nexin 4)
- TPR (translocated promoter region, nuclear basket protein)

Identifier: GO:0005875
Parent terms: is a protein-containing complex; part of microtubule cytoskeleton
Child terms with annotated genes: dynactin complex (10); kinesin complex (31); katanin complex (4); dynein complex (47); chromosome passenger complex (9); HAUS complex (5)
